Relations of Homo sapiens GML in curated interaction databases, through Pathway Commons

GML interacts with AAGAB (IntAct/BioGRID) [PMID 28514442, 33961781]; ACAD10 (BioGRID) [PMID 33961781]; ACSF2 (BioGRID) [PMID 33961781]; ADAM21 (BioGRID) [PMID 33961781]; ANKRD46 (IntAct/BioGRID) [PMID 28514442]; ATP6V1H (BioGRID) [PMID 33961781]; CLGN (BioGRID) [PMID 33961781]; CLSTN1 (IntAct/BioGRID) [PMID 28514442]; CNNM3 (BioGRID) [PMID 33961781]; CNTNAP3 (IntAct/BioGRID) [PMID 28514442, 33961781]; COL6A1 (BioGRID) [PMID 33961781]; CYB5R3 (IntAct/BioGRID) [PMID 28514442]; DDX19B (BioGRID) [PMID 33961781]; DGCR2 (BioGRID) [PMID 33961781]; DHFR2 (IntAct/BioGRID) [PMID 28514442, 33961781]; EARS2 (BioGRID) [PMID 33961781]; EIF2A (IntAct/BioGRID) [PMID 28514442, 33961781]; FASTKD1 (BioGRID) [PMID 33961781]; FAT1 (IntAct/BioGRID) [PMID 28514442, 33961781]; FRAS1 (IntAct/BioGRID) [PMID 28514442, 33961781]; GAS6 (IntAct/BioGRID) [PMID 28514442]; GBF1 (IntAct/BioGRID) [PMID 28514442, 33961781]; GDF15 (BioGRID) [PMID 33961781]; HKDC1 (BioGRID) [PMID 33961781]; HLA-F (BioGRID) [PMID 33961781].
GML interacts with ICAM1 (BioGRID) [PMID 33961781]; ICAM5 (BioGRID) [PMID 33961781]; IPO13 (BioGRID) [PMID 33961781]; ITGA6 (IntAct/BioGRID) [PMID 28514442]; ITGA8 (BioGRID) [PMID 33961781]; LAMA3 (IntAct/BioGRID) [PMID 28514442, 33961781]; LAMA5 (BioGRID) [PMID 33961781]; LAMB2 (IntAct/BioGRID) [PMID 28514442, 33961781]; LRIG1 (IntAct/BioGRID) [PMID 28514442, 33961781]; LSS (IntAct/BioGRID) [PMID 28514442]; MBTPS1 (BioGRID) [PMID 33961781]; MROH1 (BioGRID) [PMID 33961781]; NUBPL (BioGRID) [PMID 33961781]; POGLUT2 (BioGRID) [PMID 33961781]; POLD3 (BioGRID) [PMID 33961781]; POTEF (BioGRID) [PMID 33961781]; PRKD2 (IntAct/BioGRID) [PMID 28514442, 33961781]; PVR (BioGRID) [PMID 33961781]; PXDN (IntAct/BioGRID) [PMID 28514442]; RARS2 (BioGRID) [PMID 33961781]; RSAD1 (BioGRID) [PMID 33961781]; SLFN5 (BioGRID) [PMID 33961781]; TCTN1 (IntAct/BioGRID) [PMID 28514442]; TGFBR1 (BioGRID) [PMID 33961781]; TMEM67 (IntAct/BioGRID) [PMID 28514442, 33961781].
GML interacts with TNFAIP2 (BioGRID) [PMID 33961781]; TTC17 (BioGRID) [PMID 33961781]; TUBA1A (IntAct/BioGRID) [PMID 28514442, 33961781]; TUBA4A (IntAct/BioGRID) [PMID 28514442, 33961781]; TUBB3 (IntAct/BioGRID) [PMID 28514442, 33961781]; TUBB8 (BioGRID) [PMID 33961781]; UBR4 (IntAct/BioGRID) [PMID 28514442].